Organism: Homo sapiens
Source: DSigDB
Evidence: text mining of abstracts

Genes named with it (189):
- AATF: PMID 19819475, 24833556, 23054072, 24103815, 24103815, 25054066
- ABCA1: PMID 20519633, 21813278, 21698359, 21626648, 21296090, 20525005
- ABCC2 (ATP binding cassette subfamily C member 2): PMID 23303441, 20716623, 20716623, 23075005, 21106720, 21566011
- ABCC3: PMID 22115420, 21106720, 21566011, 21566011, 22822035, 22822035
- ABCG2 (ATP binding cassette subfamily G member 2 (JR blood group)): PMID 20599802, 23075005, 20859232, 21106720, 21566011, 22822035
- ACE: PMID 21778247, 23304452, 24027824, 21628469, 23961275, 20846310
- ACHE: PMID 23618168, 22960781, 19862687, 20701988, 24521095, 20438444
- ACKR5: PMID 20946948, 20093528, 21294934, 23322512, 22302391, 23950142
- ACO1: PMID 19919949, 24895027, 21320492, 21692534, 23848016, 22302610
- ADCY8: PMID 20082366, 21412271, 22291883, 23469152, 22423039, 23702564
- AGT: PMID 20065146, 20725726, 23154179, 23626887, 21401609, 21224498
- AHR: PMID 23933504, 24195061, 23568529, 24213010, 22784254, 22358094
- AKR1B1: PMID 22627757, 22343188, 21990312, 22620281, 22085260, 22487205
- ALB (albumin): PMID 21676154, 22178585, 21410329, 22231199, 23089073, 24593257
- ALDH1B1 (aldehyde dehydrogenase 1 family member B1): PMID 23066942, 24448831, 23874276, 24155622, 22829543, 22451699
- ALOX12: PMID 20130191, 24685839, 24685839, 22873173, 21814216, 21838667
- ALOX15: PMID 20891010, 20891010, 22078795, 21540548, 22331435, 24250946
- ALOX5: PMID 20080257, 21036634, 20375180, 21325431, 24723744, 24723744
- AOX1: PMID 20040581, 23231678, 21984595, 24666335, 22080016, 22031625
- APP: PMID 20858965, 23000537, 20725872, 21584765, 23758084, 20527746
- APRT: PMID 21632964, 22030851, 21667224, 23740621, 22101647, 20124691
- ATP1B1: PMID 21142212, 23416748, 21211816, 21423800, 23678027, 23169446
- ATP8A2: PMID 21177946, 22064852, 20194579, 20533898, 20412805, 22111512
- AURKB: PMID 24260487, 24606916, 24895757, 24760852, 23148462, 24191862
- AZIN1 (antizyme inhibitor 1): PMID 24382523, 19891424, 21349966, 22081680, 24706330, 22796489
- BBS9: PMID 24974871, 23692850, 21321445, 21455475, 22608441, 20800733
- BCL2: PMID 22337490, 23229512, 22407967, 23233904, 22951228, 24586750
- BDNF-AS: PMID 19452518, 23445871, 23867621, 20832122, 20099004, 21134422
- CASP3 (caspase 3): PMID 24751934, 20184876, 22407967, 22378043, 21793156, 21384494
- CASP8: PMID 22951228, 23307628, 20025943, 20025943, 22212591, 20178593
- CASP9 (caspase 9): PMID 22951228, 20946948, 21697520, 20410584, 20720205, 20692332
- CBL (Cbl proto-oncogene): PMID 22123126, 21646797, 19954828, 23397546, 21304969, 21086475
- CBR1: PMID 22343424, 22343424, 22266778, 22266778, 23970529, 22553128
- CBX8 (chromobox 8): PMID 22354143, 24660902, 22044866, 22828887, 22260030, 20676905
- CD4: PMID 22253695, 21666456, 20624788, 21565377, 23355626, 22150449
- CDT1: PMID 20197459, 22284221, 23528073, 21905031, 20599802, 22316009
- CFB: PMID 25077627, 23856763, 24387860, 23543921, 24891222, 22041989
- CNR1: PMID 23733277, 21192029, 23631463, 22187487, 19939872, 23537664
- COMT: PMID 23248072, 20642448, 24217945, 22573273, 23653643, 21531374
- COX8C: PMID 20304469, 20952652, 22447972, 23230267, 20233202, 20602232
- CPB1: PMID 24108209, 21949695, 20602524, 22885098, 22885098, 24303173
- CROT: PMID 22713133, 19840835, 21088900, 20447552, 21769605, 24719308
- CSF2: PMID 22548241, 22819802, 19691132, 22791904, 24027056, 22714729
- CSH1: PMID 23578108, 24747066, 24096420, 23891734, 23063526, 24200999
- CYCS: PMID 20972761, 22236836, 23229512, 21384494, 22098242, 24618455
- CYGB: PMID 21969060, 20047147, 23792812, 22053351, 24346835, 23702471
- CYP24A1: PMID 21338573, 21338573, 20144713, 23036975, 24643654, 20969950
- CYP2B6: PMID 23297350, 23143892, 23459477, 23475674, 20552447, 24285530
- CYP2C8: PMID 20456744, 21148251, 20361237, 21035306, 21863302, 21273733
- CYREN: PMID 20972674, 20642386, 20194579, 20539278, 20187163, 20157157
- DDR2: PMID 20214504, 23303441, 24994793, 22649389, 21976946, 21162117
- DDT: PMID 23282285, 20708503, 21764104, 23591545, 23328251, 19480015
- DECR1: PMID 22324379, 21567268, 23777616, 20583325, 20430626, 22754310
- DHFR: PMID 21695205, 24486195, 20849861, 23779105, 22530664, 24551237
- EDN1: PMID 24172060, 21541781, 23986703, 23986703, 23986703, 24055926
- EGF: PMID 20651393, 21198542, 20363952, 24095997, 24095997, 23276662
- EGFR: PMID 22308382, 21294849, 21571803, 21571803, 22206795, 22101147
- EPHB2: PMID 20531982, 20447056, 20920317, 23602986, 21695205, 21769948
- ESR1: PMID 20118365, 23347260, 23335608, 22449546, 20657428, 20006599
- F9: PMID 20631871, 20631871, 24868880, 20528001, 20824821, 21318583
- FAAH (fatty acid amide hydrolase): PMID 20610171, 24044584, 21628499, 20098695, 23570577, 24167249
- FES: PMID 23368997, 23248299, 21165672, 20348259, 20812255, 23430264
- FEZF1: PMID 23881365, 23573161, 24415683, 21953957, 24777797, 25046048
- FLVCR1: PMID 22163195, 22123507, 24471770, 21322650, 22699233, 23411316
- G6PC1: PMID 21725993, 23022226, 23022226, 20411234, 22214556, 22422504
- GCG: PMID 21110389, 20547023, 24588343, 21545349, 21371522, 20645222
- GCH1: PMID 21290151, 23462874, 24083987, 21179455, 22738763, 21798732
- GCK: PMID 20412805, 21168877, 23154761, 23529951, 23017522, 21988617
- GGH: PMID 19028836, 20444028, 21183040, 20552695, 21249726, 23101768
- GINS1: PMID 23349809, 20655949, 23393225, 20150912, 21629834, 23571332
- GJA1: PMID 21786302, 21786302, 21228461, 24412689, 21887819, 22709607
- GLI2: PMID 24725345, 22108055, 21060934, 23673400, 21421532, 23176969
- GLP1R: PMID 20645222, 24855202, 22262075, 24641952, 22650224, 23469279
- GPX1: PMID 21746899, 23581742, 20228105, 20388554, 20536337, 21804220
- GYPE: PMID 21688071, 21548957, 22559213, 24114122, 20823282, 20008039
- HBB: PMID 20625505, 23829070, 22178585, 22119492, 21282434, 21212975
- HEBP1: PMID 21573189, 21681606, 24101662, 23301828, 23230277, 21328587
- HK1: PMID 21571536, 21571536, 24079832, 23075005, 20101436, 24942862
- HLP: PMID 21148251, 21548957, 20565457, 21551317, 22892444, 23726291
- HMOX1: PMID 24341930, 24366077, 24366077, 19720149, 23290930, 23972718
- HSD17B6: PMID 23856054, 24612080, 20007326, 20849972, 19728170, 22492455
- HTR4: PMID 23514789, 23720414, 23504990, 23876477, 22961682, 23830697
- HTT: PMID 22349718, 21226885, 23975151, 24857865, 24278347, 24278347
- ICAM1: PMID 21305449, 22815865, 24447626, 24670805, 21632106, 21971309
- IDH2: PMID 23561848, 23933273, 22057236, 22057236, 21913188, 21913188
- IDO1: PMID 20547831, 24608884, 22039265, 20570568, 19487973, 23994717
- IFNA1: PMID 22664637, 22122192, 23659574, 23175687, 21709234, 25027631
- IFNG (interferon gamma): PMID 21948809, 20547831, 22351660, 23941776, 23884885, 20092362
- IGFBP1: PMID 21183040, 21990312, 24252083, 22003231, 23908160, 24633053
- IGHV3-16: PMID 20415545, 22173199, 21359562, 21300142, 21300142, 22564471
- IGLL3P: PMID 23000741, 23259549, 24368312, 23606127, 20216110, 22979944
- IL10: PMID 22548241, 21497886, 23442246, 20884069, 23114480, 20332381
- IL1B: PMID 20151805, 20637792, 20686830, 22466397, 22192524, 20453712
- IL2: PMID 21983278, 24764465, 21511917, 23605485, 19002140, 23583300
- IL27: PMID 21738762, 21979096, 23796217, 23568529, 24143371, 21149724
- IL4: PMID 20080257, 21504802, 22949664, 20092362, 20095799, 24143371
- IL6: PMID 23396296, 23506129, 23506129, 24630682, 24118020, 22344519
- INS: PMID 24643011, 21183040, 23043456, 22365213, 24523934, 24703690
- IRF6: PMID 24620730, 22226038, 22394353, 22242129, 25002416, 23846256
- ISYNA1: PMID 23220038, 21262340, 22672798, 20686830, 22644845, 20937400
- JUP: PMID 21956891, 21211727, 24743556, 20444205, 20111724, 21255162
- KAT5: PMID 22683313, 21507778, 22882998, 22406444, 22457688, 22673025
- KDR: PMID 22206795, 22701496, 23047938, 24556056, 24357663, 23509226
- KNG1: PMID 23417862, 24424302, 22301626, 24641698, 22307673, 22247034
- KRT6B: PMID 20464367, 21355949, 23519790, 22252334, 24467194, 21724223
- LCN1: PMID 23065610, 22899613, 23108876, 22537641, 24697144, 22606375
- LDHA: PMID 22693906, 22593684, 24051761, 22221099, 23384769, 22159320
- LEP: PMID 23684030, 20538900, 20095004, 20157255, 22574795, 22664386
- MAOB: PMID 23066942, 20447558, 21982565, 21982565, 21058415, 24447649
- MAPK3: PMID 22997771, 20447056, 20026233, 22206846, 19889811, 19889811
- MBTPS1: PMID 22002715, 21309759, 21051273, 23756681, 23609351, 22723910
- ME3: PMID 23242919, 22497207, 21988407, 20851121, 24586134, 24043709
- MMEL1: PMID 21319963, 24429338, 22806411, 22276188, 22008470, 21544317
- MMP2: PMID 20447056, 20979019, 20970489, 23077716, 24070132, 21602423
- MMP9: PMID 23687970, 23867621, 21617962, 21617962, 21602423, 22815865
- MPO: PMID 23832187, 23860229, 22937706, 20199096, 24075893, 22203416
- MTG1: PMID 20363936, 20478905, 20707357, 24280073, 20935095, 23874596
- MTHFR (methylenetetrahydrofolate reductase): PMID 23123153, 21647531, 22527285, 23414319, 20534746, 23449672
- MTOR: PMID 23173928, 24828042, 23705068, 23395268, 24610944, 22367193
- MTR: PMID 20194579, 22341863, 23369377, 21047880, 19691132, 23257617
- MYC (MYC proto-oncogene, bHLH transcription factor): PMID 23673340, 22359668, 24586676, 22057322, 22095881, 24316975
- NDUFA5: PMID 20545840, 20980974, 25089525, 24682329, 19957136, 22828352
- NFKBIL1: PMID 22789711, 23115084, 23115084, 21270106, 24194565, 24194565
- NLK: PMID 21834003, 24146880, 21296955, 22112266, 23884720, 24174216
- NONO: PMID 23799401, 23275579, 23818858, 23584859, 21045199, 24206398
- NPHS1: PMID 20729635, 20510327, 22945905, 22580013, 20608979, 24129262
- NR3C1: PMID 20509750, 21166559, 20051657, 21236343, 24239669, 22884426
- NSG1: PMID 22542654, 22990465, 24154822, 21323864, 24863468, 21914449
- OPTN: PMID 23065623, 21204921, 22520160, 20132844, 20698305, 24917706
- P2RY2: PMID 21492191, 22890586, 20843271, 20180610, 22129278, 22129278
- PAH: PMID 23233343, 21779582, 21982560, 21658730, 22663094, 25032692
- PGD: PMID 22275753, 22677050, 23209718, 23582181, 20061631, 22535896
- PGP: PMID 23369524, 21147605, 20097727, 20338233, 20117988, 20692332
- PGR: PMID 23550906, 21696472, 19965943, 24172649, 21700021, 20698305
- PHETA1: PMID 21402502, 22159897, 21657966, 24423940, 22119443, 21856966
- PI3: PMID 22381888, 22125139, 20828141, 23848451, 20112997, 22708583
- PLXNA3: PMID 20688366, 22442826, 23800585, 23922499, 21628902, 22104600
- PNPLA3: PMID 22313793, 20871823, 20309950, 22664386, 20080273, 23796217
- POLD3: PMID 22720059, 24345201, 24345201, 23544150, 23439365, 24254390
- POLD4 (DNA polymerase delta 4, accessory subunit): PMID 20177421, 24429338, 21814216, 21769948, 21281706, 21255093
- POMC: PMID 22968979, 21756910, 22387450, 23838520, 22418711, 22418710
- PON2: PMID 23519790, 22683313, 22424094, 21507778, 21486191, 22406444
- PPARG: PMID 19954828, 24480048, 21447737, 20447056, 20086036, 20376000
- PPIG: PMID 20361237, 21528931, 20446906, 22720059, 21658730, 21144625
- PRDX2: PMID 23984415, 20619821, 21194361, 22043909, 20154222, 20431931
- PRG4: PMID 20615397, 21261564, 24693966, 23774258, 21546348, 20926587
- PRL: PMID 21851300, 21872321, 22578618, 23110951, 21940119, 21944541
- PRRT2: PMID 24939756, 23000943, 21688266, 21266973, 20717697, 22414808
- PRSS3: PMID 23615990, 21268273, 22240984, 22260030, 21562687, 23149456
- PTGS1: PMID 20185310, 24169378, 24140503, 22080487, 21319963, 21036634
- PTH: PMID 22623396, 20499341, 21398641, 21489355, 20507339, 20507339
- REG3A: PMID 22450445, 21653635, 23849589, 22729983, 22729983, 21655147
- REXO1L1P: PMID 20359856, 23546420, 21988407, 22112162, 20035383, 20574781
- RHO: PMID 20434439, 24550370, 22612707, 21093959, 22585341, 21959626
- RNASEH2A: PMID 21158427, 23281343, 20970489, 23213242, 21217964, 22353212
- ROCK1: PMID 21044618, 24119557, 20531982, 24503653, 22101842, 24474276
- ROS1: PMID 21573189, 21710973, 21044044, 23266949, 21843543, 24320731
- SETD2 (SET domain containing 2, histone lysine methyltransferase): PMID 21824221, 23859615, 23795807, 22869720, 23024755, 21296955
- SGSM3: PMID 23417562, 23141647, 22829779, 22465162, 22634043, 20812995
- SHBG: PMID 24296323, 21597090, 20633195, 24158577, 24634311, 21193555
- SIRT1: PMID 23832939, 24239904, 22259190, 23880847, 24551237, 24473773
- SLC25A20: PMID 21792151, 20572157, 21777660, 24874172, 20381485, 21086475
- SLC26A1: PMID 24120298, 24878636, 24878636, 24308460, 21167309, 23396262
- SLC52A2: PMID 21824108, 21813278, 22749869, 21190849, 23727363, 23436572
- SLC6A3: PMID 24714035, 23294165, 22779770, 22056530, 22154687, 20796175
- SLC7A1: PMID 21710973, 22164409, 23581742, 21320127, 23957173, 24515809
- SOD1: PMID 23452946, 22177540, 20801763, 21194361, 23572557, 20304812
- STAT3: PMID 20156552, 24631022, 23276662, 23276662, 20938668, 22006341
- TAOK1: PMID 21158427, 23284631, 20979019, 24631022, 20025943, 22293202
- TAS2R62P: PMID 24108681, 21075624, 23200381, 21612226, 22993084, 22711553
- TLR4: PMID 22361236, 21653236, 21529994, 25027631, 25027631, 23176969
- TNF: PMID 20419241, 22687459, 21212560, 24161446, 21056952, 23941776
- TP53: PMID 23622513, 23485034, 23859615, 22407967, 20798760, 23673340
- TRAPPC9 (trafficking protein particle complex subunit 9): PMID 21466829, 22244939, 23416411, 20014780, 24484439, 24484439
- TRIP10: PMID 22885592, 22885592, 20101436, 21417257, 24468743, 22178020
- TSC1: PMID 24819046, 24508258, 24195061, 22332908, 24462768, 24380836
- TSPAN1: PMID 24674864, 24931981, 22994574, 24878537, 24857865, 20415545
- TUBE1: PMID 20675405, 23528331, 23501444, 24784470, 22328323, 20426250
- TXN: PMID 22029275, 20592819, 20302859, 23874007, 21036950, 21863237
- TYRP1: PMID 20690678, 23056236, 24853758, 22985591, 22394478, 20599518
- UBL4A: PMID 21977034, 24288725, 22183159, 22826705, 20426867, 22112266
- UGT1A10: PMID 22486410, 22486410, 24635759, 24635759, 20007297, 20007297
- UGT2B7: PMID 20200232, 23562620, 23965986, 20008038, 21438849, 21427202
- USO1: PMID 22231460, 24145773, 24331847, 23940096, 23791389, 23945194
- VCAM1: PMID 21193555, 22815865, 24670805, 23950142, 21346065, 21971309
- VDR (vitamin D receptor): PMID 22963675, 22168439, 23256991, 20302932, 21527855, 23036975
- VEGFA: PMID 21138938, 23983033, 24914245, 21289073, 20363952, 20332449
- WDTC1: PMID 20153859, 24424322, 22470528, 21667224, 23137352, 23735758
- XDH: PMID 24402866, 21612743, 20421447, 21385103, 24430612, 21432936

Compound: oxyphenbutazone
